MP:0008050 decreased memory T cell number
Mus musculus, Enrichr library MGI Mammalian Phenotype 2017

Set type: genes associated with a phenotype

Genes (15):
- Batf3 (basic leucine zipper transcription factor, ATF-like 3)
- Bcl2l1 (BCL2-like 1)
- Bcl6b (B cell CLL/lymphoma 6, member B)
- Coro1a (coronin, actin binding protein 1A)
- Eomes (eomesodermin)
- Ets1 (Ets proto-oncogene 1, transcription factor)
- Il15 (interleukin 15)
- Il15ra (interleukin 15 receptor, alpha chain)
- Il7r (interleukin 7 receptor)
- Nfkb1 (nuclear factor of kappa light polypeptide gene enhancer in B cells 1, p105)
- Myc (Myc proto-oncogene, bHLH transcription factor)
- Ptprc (protein tyrosine phosphatase receptor type C)
- Rras2 (RAS oncogene related 2)
- Tbx21 (T-box 21)
- Tnfsf13b (tumor necrosis factor (ligand) superfamily, member 13b)
